# positive regulation of cell growth (GO:0030307)

Organism: Homo sapiens
Source: miEAA, GO Annotations indirect mature

microRNAs (1218):
hsa-let-7a-5p, hsa-let-7b-5p, hsa-let-7c-3p, hsa-let-7c-5p, hsa-let-7d-5p, hsa-let-7e-5p, hsa-let-7f-5p, hsa-let-7g-5p, hsa-let-7i-5p, hsa-miR-1-3p, hsa-miR-1-5p, hsa-miR-100-5p, hsa-miR-101-3p, hsa-miR-101-5p, hsa-miR-103a-2-5p, hsa-miR-103a-3p, hsa-miR-105-5p, hsa-miR-106a-3p, hsa-miR-106a-5p, hsa-miR-106b-5p, hsa-miR-107, hsa-miR-10a-3p, hsa-miR-10a-5p, hsa-miR-10b-5p, hsa-miR-1183,
hsa-miR-1184, hsa-miR-1185-5p, hsa-miR-1193, hsa-miR-1200, hsa-miR-1204, hsa-miR-1205, hsa-miR-1206, hsa-miR-1207-3p, hsa-miR-1207-5p, hsa-miR-122-5p, hsa-miR-1224-3p, hsa-miR-1224-5p, hsa-miR-1227-3p, hsa-miR-1228-3p, hsa-miR-1229-3p, hsa-miR-122b-3p, hsa-miR-122b-5p, hsa-miR-1231, hsa-miR-1233-3p, hsa-miR-1234-3p, hsa-miR-1236-3p, hsa-miR-1236-5p, hsa-miR-1237-3p, hsa-miR-1238-5p, hsa-miR-124-3p,
hsa-miR-1245a, hsa-miR-1247-3p, hsa-miR-1248, hsa-miR-1250-3p, hsa-miR-1252-3p, hsa-miR-1253, hsa-miR-1257, hsa-miR-125a-3p, hsa-miR-125a-5p, hsa-miR-125b-5p, hsa-miR-126-3p, hsa-miR-1260a, hsa-miR-1260b, hsa-miR-1261, hsa-miR-1262, hsa-miR-1266-3p, hsa-miR-1268a, hsa-miR-1268b, hsa-miR-127-3p, hsa-miR-1270, hsa-miR-1271-3p, hsa-miR-1271-5p, hsa-miR-1273h-5p, hsa-miR-1275, hsa-miR-1276,
hsa-miR-1277-5p, hsa-miR-128-3p, hsa-miR-1283, hsa-miR-1284, hsa-miR-1285-3p, hsa-miR-1286, hsa-miR-1288-3p, hsa-miR-1289, hsa-miR-129-1-3p, hsa-miR-129-2-3p, hsa-miR-129-5p, hsa-miR-1292-5p, hsa-miR-1296-5p, hsa-miR-1297, hsa-miR-1301-3p, hsa-miR-1301-5p, hsa-miR-1303, hsa-miR-1304-3p, hsa-miR-1304-5p, hsa-miR-1305, hsa-miR-1307-3p, hsa-miR-130a-3p, hsa-miR-130a-5p, hsa-miR-130b-3p, hsa-miR-130b-5p,
hsa-miR-132-3p, hsa-miR-132-5p, hsa-miR-1323, hsa-miR-1324, hsa-miR-133a-3p, hsa-miR-133a-5p, hsa-miR-133b, hsa-miR-134-3p, hsa-miR-134-5p, hsa-miR-1343-3p, hsa-miR-1343-5p, hsa-miR-135a-5p, hsa-miR-135b-5p, hsa-miR-136-5p, hsa-miR-137-3p, hsa-miR-138-1-3p, hsa-miR-138-2-3p, hsa-miR-138-5p, hsa-miR-139-5p, hsa-miR-140-5p, hsa-miR-141-3p, hsa-miR-141-5p, hsa-miR-142-3p, hsa-miR-142-5p, hsa-miR-143-3p,
hsa-miR-143-5p, hsa-miR-144-3p, hsa-miR-145-5p, hsa-miR-1468-3p, hsa-miR-1468-5p, hsa-miR-146a-3p, hsa-miR-146a-5p, hsa-miR-146b-5p, hsa-miR-1470, hsa-miR-148a-3p, hsa-miR-148b-3p, hsa-miR-149-3p, hsa-miR-149-5p, hsa-miR-150-5p, hsa-miR-151a-5p, hsa-miR-152-3p, hsa-miR-153-3p, hsa-miR-153-5p, hsa-miR-155-3p, hsa-miR-155-5p, hsa-miR-15a-3p, hsa-miR-15a-5p, hsa-miR-15b-5p, hsa-miR-16-1-3p, hsa-miR-16-5p,
hsa-miR-17-5p, hsa-miR-181a-2-3p, hsa-miR-181a-5p, hsa-miR-181b-5p, hsa-miR-181c-5p, hsa-miR-181d-5p, hsa-miR-182-5p, hsa-miR-1825, hsa-miR-1827, hsa-miR-183-3p, hsa-miR-183-5p, hsa-miR-184, hsa-miR-185-3p, hsa-miR-185-5p, hsa-miR-186-3p, hsa-miR-186-5p, hsa-miR-187-5p, hsa-miR-188-3p, hsa-miR-188-5p, hsa-miR-18a-3p, hsa-miR-18a-5p, hsa-miR-1908-5p, hsa-miR-190a-3p, hsa-miR-190b-5p, hsa-miR-191-5p,
hsa-miR-1910-3p, hsa-miR-1911-5p, hsa-miR-1913, hsa-miR-1915-3p, hsa-miR-192-3p, hsa-miR-192-5p, hsa-miR-193a-3p, hsa-miR-193a-5p, hsa-miR-193b-3p, hsa-miR-193b-5p, hsa-miR-194-3p, hsa-miR-194-5p, hsa-miR-195-5p, hsa-miR-196a-3p, hsa-miR-196a-5p, hsa-miR-196b-5p, hsa-miR-197-3p, hsa-miR-1976, hsa-miR-199a-3p, hsa-miR-199a-5p, hsa-miR-199b-3p, hsa-miR-199b-5p, hsa-miR-19a-3p, hsa-miR-19b-3p, hsa-miR-200a-3p,
hsa-miR-200a-5p, hsa-miR-200b-3p, hsa-miR-200b-5p, hsa-miR-200c-3p, hsa-miR-202-3p, hsa-miR-202-5p, hsa-miR-203a-3p, hsa-miR-203b-3p, hsa-miR-204-3p, hsa-miR-204-5p, hsa-miR-205-3p, hsa-miR-205-5p, hsa-miR-2053, hsa-miR-206, hsa-miR-20a-3p, hsa-miR-20a-5p, hsa-miR-20b-3p, hsa-miR-20b-5p, hsa-miR-21-3p, hsa-miR-21-5p, hsa-miR-211-3p, hsa-miR-211-5p, hsa-miR-2110, hsa-miR-2116-3p, hsa-miR-2116-5p,
hsa-miR-212-5p, hsa-miR-214-3p, hsa-miR-214-5p, hsa-miR-215-3p, hsa-miR-215-5p, hsa-miR-216a-3p, hsa-miR-216a-5p, hsa-miR-216b-3p, hsa-miR-216b-5p, hsa-miR-218-5p, hsa-miR-219a-1-3p, hsa-miR-219a-5p, hsa-miR-219b-3p, hsa-miR-219b-5p, hsa-miR-22-3p, hsa-miR-22-5p, hsa-miR-221-3p, hsa-miR-222-3p, hsa-miR-222-5p, hsa-miR-223-5p, hsa-miR-224-5p, hsa-miR-2276-3p, hsa-miR-23a-3p, hsa-miR-23a-5p, hsa-miR-23b-3p,
hsa-miR-23b-5p, hsa-miR-23c, hsa-miR-24-2-5p, hsa-miR-24-3p, hsa-miR-2467-3p, hsa-miR-2467-5p, hsa-miR-25-3p, hsa-miR-2681-5p, hsa-miR-2682-5p, hsa-miR-26a-1-3p, hsa-miR-26a-5p, hsa-miR-26b-3p, hsa-miR-26b-5p, hsa-miR-27a-3p, hsa-miR-27a-5p, hsa-miR-27b-3p, hsa-miR-28-3p, hsa-miR-2861, hsa-miR-299-3p, hsa-miR-299-5p, hsa-miR-29a-3p, hsa-miR-29a-5p, hsa-miR-29b-3p, hsa-miR-29c-3p, hsa-miR-301a-3p,
hsa-miR-301a-5p, hsa-miR-301b-3p, hsa-miR-301b-5p, hsa-miR-302a-3p, hsa-miR-302a-5p, hsa-miR-302b-3p, hsa-miR-302c-3p, hsa-miR-302d-3p, hsa-miR-302e, hsa-miR-302f, hsa-miR-3064-5p, hsa-miR-30a-3p, hsa-miR-30a-5p, hsa-miR-30b-3p, hsa-miR-30b-5p, hsa-miR-30c-1-3p, hsa-miR-30c-2-3p, hsa-miR-30c-5p, hsa-miR-30d-3p, hsa-miR-30e-3p, hsa-miR-31-3p, hsa-miR-3115, hsa-miR-3116, hsa-miR-3119, hsa-miR-3120-5p,
hsa-miR-3121-3p, hsa-miR-3122, hsa-miR-3124-3p, hsa-miR-3125, hsa-miR-3126-5p, hsa-miR-3127-5p, hsa-miR-3129-5p, hsa-miR-3135b, hsa-miR-3136-3p, hsa-miR-3136-5p, hsa-miR-3140-3p, hsa-miR-3140-5p, hsa-miR-3148, hsa-miR-3150a-3p, hsa-miR-3150b-3p, hsa-miR-3153, hsa-miR-3156-3p, hsa-miR-3156-5p, hsa-miR-3158-5p, hsa-miR-3159, hsa-miR-3160-5p, hsa-miR-3161, hsa-miR-3162-3p, hsa-miR-3163, hsa-miR-3165,
hsa-miR-3171, hsa-miR-3173-3p, hsa-miR-3174, hsa-miR-3175, hsa-miR-3177-3p, hsa-miR-3183, hsa-miR-3187-3p, hsa-miR-3187-5p, hsa-miR-3188, hsa-miR-3189-5p, hsa-miR-3190-3p, hsa-miR-3191-5p, hsa-miR-3192-5p, hsa-miR-3194-3p, hsa-miR-3198, hsa-miR-3199, hsa-miR-32-3p, hsa-miR-32-5p, hsa-miR-320a-3p, hsa-miR-320b, hsa-miR-320c, hsa-miR-320d, hsa-miR-323a-3p, hsa-miR-323b-5p, hsa-miR-324-3p,
hsa-miR-324-5p, hsa-miR-326, hsa-miR-328-3p, hsa-miR-328-5p, hsa-miR-329-3p, hsa-miR-329-5p, hsa-miR-330-3p, hsa-miR-330-5p, hsa-miR-331-3p, hsa-miR-335-3p, hsa-miR-335-5p, hsa-miR-337-3p, hsa-miR-338-3p, hsa-miR-339-5p, hsa-miR-33b-5p, hsa-miR-340-5p, hsa-miR-342-3p, hsa-miR-342-5p, hsa-miR-34a-3p, hsa-miR-34a-5p, hsa-miR-34b-3p, hsa-miR-34b-5p, hsa-miR-34c-5p, hsa-miR-3529-5p, hsa-miR-3605-5p,
hsa-miR-3606-3p, hsa-miR-3606-5p, hsa-miR-3609, hsa-miR-361-3p, hsa-miR-3611, hsa-miR-3612, hsa-miR-3613-5p, hsa-miR-3614-5p, hsa-miR-3617-5p, hsa-miR-362-3p, hsa-miR-362-5p, hsa-miR-3622b-5p, hsa-miR-363-3p, hsa-miR-3652, hsa-miR-3658, hsa-miR-365a-3p, hsa-miR-365a-5p, hsa-miR-365b-3p, hsa-miR-365b-5p, hsa-miR-3661, hsa-miR-3662, hsa-miR-3663-5p, hsa-miR-3665, hsa-miR-3666, hsa-miR-3667-3p,
hsa-miR-367-3p, hsa-miR-3670, hsa-miR-3671, hsa-miR-3672, hsa-miR-3675-3p, hsa-miR-3679-3p, hsa-miR-3679-5p, hsa-miR-3681-3p, hsa-miR-3685, hsa-miR-3686, hsa-miR-3688-3p, hsa-miR-3689a-3p, hsa-miR-3689b-3p, hsa-miR-3689c, hsa-miR-369-3p, hsa-miR-3690, hsa-miR-3691-3p, hsa-miR-3691-5p, hsa-miR-370-5p, hsa-miR-3714, hsa-miR-371a-5p, hsa-miR-371b-5p, hsa-miR-372-3p, hsa-miR-372-5p, hsa-miR-373-3p,
hsa-miR-373-5p, hsa-miR-374a-3p, hsa-miR-374a-5p, hsa-miR-374b-5p, hsa-miR-374c-5p, hsa-miR-375-3p, hsa-miR-376c-3p, hsa-miR-377-3p, hsa-miR-377-5p, hsa-miR-378a-3p, hsa-miR-378a-5p, hsa-miR-378b, hsa-miR-378c, hsa-miR-378d, hsa-miR-378e, hsa-miR-378f, hsa-miR-378g, hsa-miR-378h, hsa-miR-378i, hsa-miR-379-5p, hsa-miR-382-3p, hsa-miR-382-5p, hsa-miR-383-3p, hsa-miR-384, hsa-miR-3909,
hsa-miR-3913-5p, hsa-miR-3914, hsa-miR-3915, hsa-miR-3916, hsa-miR-3921, hsa-miR-3927-3p, hsa-miR-3927-5p, hsa-miR-3929, hsa-miR-3934-5p, hsa-miR-3940-5p, hsa-miR-3941, hsa-miR-3942-3p, hsa-miR-3942-5p, hsa-miR-3975, hsa-miR-409-3p, hsa-miR-410-3p, hsa-miR-411-5p, hsa-miR-412-3p, hsa-miR-421, hsa-miR-422a, hsa-miR-424-3p, hsa-miR-424-5p, hsa-miR-425-5p, hsa-miR-4252, hsa-miR-4255,
hsa-miR-4257, hsa-miR-4259, hsa-miR-4262, hsa-miR-4267, hsa-miR-4269, hsa-miR-4270, hsa-miR-4271, hsa-miR-4272, hsa-miR-4273, hsa-miR-4275, hsa-miR-4279, hsa-miR-4280, hsa-miR-4282, hsa-miR-4284, hsa-miR-4287, hsa-miR-4288, hsa-miR-429, hsa-miR-4292, hsa-miR-4293, hsa-miR-4294, hsa-miR-4295, hsa-miR-4301, hsa-miR-4304, hsa-miR-4309, hsa-miR-4311,
hsa-miR-4312, hsa-miR-4315, hsa-miR-4319, hsa-miR-432-3p, hsa-miR-432-5p, hsa-miR-4320, hsa-miR-4323, hsa-miR-4324, hsa-miR-4325, hsa-miR-4326, hsa-miR-4328, hsa-miR-433-5p, hsa-miR-4418, hsa-miR-4421, hsa-miR-4423-3p, hsa-miR-4426, hsa-miR-4427, hsa-miR-4429, hsa-miR-4430, hsa-miR-4433a-3p, hsa-miR-4435, hsa-miR-4436b-5p, hsa-miR-4437, hsa-miR-4438, hsa-miR-4439,
hsa-miR-4440, hsa-miR-4441, hsa-miR-4445-3p, hsa-miR-4446-5p, hsa-miR-4447, hsa-miR-4458, hsa-miR-4464, hsa-miR-4465, hsa-miR-4467, hsa-miR-4469, hsa-miR-4471, hsa-miR-4472, hsa-miR-4478, hsa-miR-448, hsa-miR-4480, hsa-miR-4481, hsa-miR-4485-5p, hsa-miR-4494, hsa-miR-4496, hsa-miR-449a, hsa-miR-449b-3p, hsa-miR-449c-5p, hsa-miR-4500, hsa-miR-4505, hsa-miR-4506,
hsa-miR-4507, hsa-miR-4509, hsa-miR-450a-1-3p, hsa-miR-450b-3p, hsa-miR-4512, hsa-miR-4513, hsa-miR-451a, hsa-miR-451b, hsa-miR-4524a-3p, hsa-miR-4524a-5p, hsa-miR-4524b-5p, hsa-miR-4525, hsa-miR-4534, hsa-miR-4536-5p, hsa-miR-4537, hsa-miR-454-3p, hsa-miR-455-3p, hsa-miR-455-5p, hsa-miR-4635, hsa-miR-4638-3p, hsa-miR-4638-5p, hsa-miR-4639-3p, hsa-miR-4639-5p, hsa-miR-4643, hsa-miR-4645-3p,
hsa-miR-4646-5p, hsa-miR-4647, hsa-miR-4649-3p, hsa-miR-4650-3p, hsa-miR-4651, hsa-miR-4652-3p, hsa-miR-4653-5p, hsa-miR-4654, hsa-miR-4659a-3p, hsa-miR-4659a-5p, hsa-miR-4659b-3p, hsa-miR-4659b-5p, hsa-miR-466, hsa-miR-4662a-5p, hsa-miR-4662b, hsa-miR-4664-5p, hsa-miR-4665-5p, hsa-miR-4667-3p, hsa-miR-4667-5p, hsa-miR-4668-3p, hsa-miR-4668-5p, hsa-miR-4671-3p, hsa-miR-4674, hsa-miR-4677-5p, hsa-miR-4679,
hsa-miR-4680-3p, hsa-miR-4680-5p, hsa-miR-4684-5p, hsa-miR-4685-3p, hsa-miR-4687-3p, hsa-miR-4689, hsa-miR-4691-3p, hsa-miR-4694-3p, hsa-miR-4695-3p, hsa-miR-4695-5p, hsa-miR-4696, hsa-miR-4700-5p, hsa-miR-4701-3p, hsa-miR-4701-5p, hsa-miR-4703-5p, hsa-miR-4707-3p, hsa-miR-4708-5p, hsa-miR-4711-5p, hsa-miR-4712-5p, hsa-miR-4713-3p, hsa-miR-4713-5p, hsa-miR-4715-5p, hsa-miR-4716-3p, hsa-miR-4716-5p, hsa-miR-4720-3p,
hsa-miR-4722-3p, hsa-miR-4722-5p, hsa-miR-4723-3p, hsa-miR-4723-5p, hsa-miR-4724-3p, hsa-miR-4725-3p, hsa-miR-4725-5p, hsa-miR-4726-3p, hsa-miR-4728-3p, hsa-miR-4728-5p, hsa-miR-4729, hsa-miR-4731-5p, hsa-miR-4733-5p, hsa-miR-4736, hsa-miR-4738-3p, hsa-miR-4740-3p, hsa-miR-4742-3p, hsa-miR-4742-5p, hsa-miR-4743-3p, hsa-miR-4744, hsa-miR-4745-5p, hsa-miR-4748, hsa-miR-4751, hsa-miR-4755-3p, hsa-miR-4757-3p,
hsa-miR-4757-5p, hsa-miR-4758-3p, hsa-miR-4758-5p, hsa-miR-4762-5p, hsa-miR-4763-3p, hsa-miR-4765, hsa-miR-4768-3p, hsa-miR-4768-5p, hsa-miR-4769-3p, hsa-miR-4769-5p, hsa-miR-4770, hsa-miR-4772-3p, hsa-miR-4777-5p, hsa-miR-4781-3p, hsa-miR-4784, hsa-miR-4786-5p, hsa-miR-4789-3p, hsa-miR-4789-5p, hsa-miR-4790-3p, hsa-miR-4790-5p, hsa-miR-4793-3p, hsa-miR-4793-5p, hsa-miR-4796-3p, hsa-miR-4797-5p, hsa-miR-4799-5p,
hsa-miR-4804-3p, hsa-miR-483-5p, hsa-miR-484, hsa-miR-485-5p, hsa-miR-486-3p, hsa-miR-486-5p, hsa-miR-490-3p, hsa-miR-491-5p, hsa-miR-494-3p, hsa-miR-495-3p, hsa-miR-496, hsa-miR-497-5p, hsa-miR-498-5p, hsa-miR-4999-3p, hsa-miR-499b-5p, hsa-miR-5001-3p, hsa-miR-5003-3p, hsa-miR-5004-3p, hsa-miR-5004-5p, hsa-miR-5006-5p, hsa-miR-5009-3p, hsa-miR-5009-5p, hsa-miR-500a-3p, hsa-miR-500b-3p, hsa-miR-500b-5p,
hsa-miR-5010-5p, hsa-miR-5011-5p, hsa-miR-503-3p, hsa-miR-503-5p, hsa-miR-504-3p, hsa-miR-504-5p, hsa-miR-5047, hsa-miR-505-3p, hsa-miR-505-5p, hsa-miR-506-3p, hsa-miR-508-5p, hsa-miR-5088-3p, hsa-miR-5089-5p, hsa-miR-509-3-5p, hsa-miR-509-3p, hsa-miR-509-5p, hsa-miR-510-3p, hsa-miR-511-3p, hsa-miR-512-3p, hsa-miR-513a-3p, hsa-miR-513c-3p, hsa-miR-515-5p, hsa-miR-5186, hsa-miR-5187-3p, hsa-miR-5187-5p,
hsa-miR-5189-5p, hsa-miR-518a-3p, hsa-miR-518a-5p, hsa-miR-518b, hsa-miR-518c-3p, hsa-miR-518c-5p, hsa-miR-518d-3p, hsa-miR-518d-5p, hsa-miR-518e-3p, hsa-miR-518e-5p, hsa-miR-518f-3p, hsa-miR-518f-5p, hsa-miR-5195-3p, hsa-miR-5196-3p, hsa-miR-5197-3p, hsa-miR-519a-3p, hsa-miR-519a-5p, hsa-miR-519b-3p, hsa-miR-519b-5p, hsa-miR-519c-3p, hsa-miR-519c-5p, hsa-miR-519d-3p, hsa-miR-519d-5p, hsa-miR-519e-5p, hsa-miR-520a-3p,
hsa-miR-520b-3p, hsa-miR-520c-3p, hsa-miR-520c-5p, hsa-miR-520d-3p, hsa-miR-520e-3p, hsa-miR-520f-5p, hsa-miR-520g-3p, hsa-miR-520g-5p, hsa-miR-520h, hsa-miR-522-3p, hsa-miR-522-5p, hsa-miR-523-5p, hsa-miR-526a-5p, hsa-miR-526b-3p, hsa-miR-526b-5p, hsa-miR-527, hsa-miR-532-3p, hsa-miR-541-3p, hsa-miR-541-5p, hsa-miR-542-3p, hsa-miR-542-5p, hsa-miR-543, hsa-miR-544a, hsa-miR-544b, hsa-miR-545-3p,
hsa-miR-545-5p, hsa-miR-548a-3p, hsa-miR-548a-5p, hsa-miR-548aa, hsa-miR-548ab, hsa-miR-548ac, hsa-miR-548ad-5p, hsa-miR-548ae-3p, hsa-miR-548ae-5p, hsa-miR-548ag, hsa-miR-548ah-3p, hsa-miR-548ah-5p, hsa-miR-548ai, hsa-miR-548aj-3p, hsa-miR-548aj-5p, hsa-miR-548ak, hsa-miR-548al, hsa-miR-548am-3p, hsa-miR-548am-5p, hsa-miR-548an, hsa-miR-548ap-3p, hsa-miR-548ap-5p, hsa-miR-548aq-3p, hsa-miR-548aq-5p, hsa-miR-548ar-3p,
hsa-miR-548ar-5p, hsa-miR-548as-3p, hsa-miR-548as-5p, hsa-miR-548at-3p, hsa-miR-548at-5p, hsa-miR-548au-5p, hsa-miR-548av-3p, hsa-miR-548av-5p, hsa-miR-548aw, hsa-miR-548ay-3p, hsa-miR-548ay-5p, hsa-miR-548az-3p, hsa-miR-548b-3p, hsa-miR-548b-5p, hsa-miR-548ba, hsa-miR-548bb-3p, hsa-miR-548bb-5p, hsa-miR-548c-3p, hsa-miR-548c-5p, hsa-miR-548d-3p, hsa-miR-548d-5p, hsa-miR-548e-3p, hsa-miR-548e-5p, hsa-miR-548f-3p, hsa-miR-548f-5p,
hsa-miR-548g-3p, hsa-miR-548g-5p, hsa-miR-548h-3p, hsa-miR-548h-5p, hsa-miR-548i, hsa-miR-548j-3p, hsa-miR-548j-5p, hsa-miR-548k, hsa-miR-548l, hsa-miR-548n, hsa-miR-548o-3p, hsa-miR-548o-5p, hsa-miR-548p, hsa-miR-548s, hsa-miR-548t-3p, hsa-miR-548v, hsa-miR-548w, hsa-miR-548x-3p, hsa-miR-548x-5p, hsa-miR-548y, hsa-miR-548z, hsa-miR-550a-3-5p, hsa-miR-550a-5p, hsa-miR-552-3p, hsa-miR-552-5p,
hsa-miR-5571-5p, hsa-miR-5580-5p, hsa-miR-5581-3p, hsa-miR-5582-3p, hsa-miR-5585-5p, hsa-miR-5586-3p, hsa-miR-5589-3p, hsa-miR-5589-5p, hsa-miR-559, hsa-miR-5590-3p, hsa-miR-561-3p, hsa-miR-562, hsa-miR-564, hsa-miR-5680, hsa-miR-5690, hsa-miR-5692a, hsa-miR-5692b, hsa-miR-5692c, hsa-miR-5693, hsa-miR-5694, hsa-miR-5695, hsa-miR-5696, hsa-miR-5697, hsa-miR-5698, hsa-miR-5699-3p,
hsa-miR-5699-5p, hsa-miR-570-3p, hsa-miR-570-5p, hsa-miR-5707, hsa-miR-574-3p, hsa-miR-5787, hsa-miR-579-3p, hsa-miR-580-3p, hsa-miR-582-3p, hsa-miR-582-5p, hsa-miR-583, hsa-miR-585-5p, hsa-miR-587, hsa-miR-588, hsa-miR-589-3p, hsa-miR-589-5p, hsa-miR-590-3p, hsa-miR-593-3p, hsa-miR-596, hsa-miR-599, hsa-miR-600, hsa-miR-603, hsa-miR-605-5p, hsa-miR-607, hsa-miR-6072,
hsa-miR-6077, hsa-miR-608, hsa-miR-6082, hsa-miR-6086, hsa-miR-6088, hsa-miR-610, hsa-miR-612, hsa-miR-6124, hsa-miR-6128, hsa-miR-613, hsa-miR-6131, hsa-miR-615-3p, hsa-miR-616-5p, hsa-miR-6165, hsa-miR-618, hsa-miR-619-3p, hsa-miR-619-5p, hsa-miR-620, hsa-miR-624-3p, hsa-miR-625-3p, hsa-miR-625-5p, hsa-miR-627-5p, hsa-miR-629-3p, hsa-miR-629-5p, hsa-miR-630,
hsa-miR-631, hsa-miR-632, hsa-miR-636, hsa-miR-637, hsa-miR-638, hsa-miR-640, hsa-miR-641, hsa-miR-646, hsa-miR-649, hsa-miR-6499-3p, hsa-miR-650, hsa-miR-6502-3p, hsa-miR-6502-5p, hsa-miR-6503-3p, hsa-miR-6504-3p, hsa-miR-6504-5p, hsa-miR-6506-5p, hsa-miR-6507-5p, hsa-miR-6508-5p, hsa-miR-6509-3p, hsa-miR-6509-5p, hsa-miR-651-3p, hsa-miR-651-5p, hsa-miR-6511a-5p, hsa-miR-6511b-5p,
hsa-miR-6512-3p, hsa-miR-6513-3p, hsa-miR-6513-5p, hsa-miR-6514-3p, hsa-miR-6514-5p, hsa-miR-6515-3p, hsa-miR-6516-3p, hsa-miR-6516-5p, hsa-miR-652-3p, hsa-miR-653-3p, hsa-miR-654-3p, hsa-miR-654-5p, hsa-miR-655-3p, hsa-miR-655-5p, hsa-miR-656-3p, hsa-miR-658, hsa-miR-659-3p, hsa-miR-661, hsa-miR-663a, hsa-miR-663b, hsa-miR-664b-3p, hsa-miR-665, hsa-miR-670-3p, hsa-miR-6715b-5p, hsa-miR-6716-5p,
hsa-miR-6720-5p, hsa-miR-6722-5p, hsa-miR-6727-3p, hsa-miR-6728-5p, hsa-miR-6730-3p, hsa-miR-6731-3p, hsa-miR-6731-5p, hsa-miR-6732-5p, hsa-miR-6733-5p, hsa-miR-6734-3p, hsa-miR-6736-3p, hsa-miR-6736-5p, hsa-miR-6737-5p, hsa-miR-6739-3p, hsa-miR-6739-5p, hsa-miR-6741-3p, hsa-miR-6741-5p, hsa-miR-6742-3p, hsa-miR-6742-5p, hsa-miR-6744-3p, hsa-miR-6744-5p, hsa-miR-6746-5p, hsa-miR-6747-3p, hsa-miR-6747-5p, hsa-miR-6748-3p,
hsa-miR-6749-3p, hsa-miR-6751-5p, hsa-miR-6752-5p, hsa-miR-6754-5p, hsa-miR-6755-3p, hsa-miR-6756-5p, hsa-miR-6758-5p, hsa-miR-6763-5p, hsa-miR-6764-3p, hsa-miR-6764-5p, hsa-miR-6765-3p, hsa-miR-6765-5p, hsa-miR-6766-5p, hsa-miR-6767-3p, hsa-miR-6768-5p, hsa-miR-6769a-5p, hsa-miR-6769b-3p, hsa-miR-6769b-5p, hsa-miR-6770-3p, hsa-miR-6770-5p, hsa-miR-6771-3p, hsa-miR-6771-5p, hsa-miR-6776-3p, hsa-miR-6776-5p, hsa-miR-6778-3p,
hsa-miR-6779-5p, hsa-miR-6780a-3p, hsa-miR-6780a-5p, hsa-miR-6780b-5p, hsa-miR-6781-5p, hsa-miR-6782-3p, hsa-miR-6783-3p, hsa-miR-6785-5p, hsa-miR-6787-3p, hsa-miR-6787-5p, hsa-miR-6788-5p, hsa-miR-6789-3p, hsa-miR-6790-3p, hsa-miR-6791-3p, hsa-miR-6791-5p, hsa-miR-6794-3p, hsa-miR-6794-5p, hsa-miR-6795-3p, hsa-miR-6795-5p, hsa-miR-6796-3p, hsa-miR-6798-5p, hsa-miR-6799-5p, hsa-miR-6800-3p, hsa-miR-6801-5p, hsa-miR-6803-5p,
hsa-miR-6804-3p, hsa-miR-6808-5p, hsa-miR-6809-3p, hsa-miR-6811-3p, hsa-miR-6811-5p, hsa-miR-6812-5p, hsa-miR-6813-3p, hsa-miR-6816-3p, hsa-miR-6817-3p, hsa-miR-6819-3p, hsa-miR-6819-5p, hsa-miR-6821-3p, hsa-miR-6824-3p, hsa-miR-6825-5p, hsa-miR-6826-3p, hsa-miR-6829-3p, hsa-miR-6831-3p, hsa-miR-6831-5p, hsa-miR-6832-3p, hsa-miR-6832-5p, hsa-miR-6833-3p, hsa-miR-6835-5p, hsa-miR-6836-3p, hsa-miR-6838-5p, hsa-miR-6839-3p,
hsa-miR-6840-3p, hsa-miR-6841-5p, hsa-miR-6842-3p, hsa-miR-6842-5p, hsa-miR-6844, hsa-miR-6845-3p, hsa-miR-6846-3p, hsa-miR-6849-3p, hsa-miR-6852-3p, hsa-miR-6852-5p, hsa-miR-6855-3p, hsa-miR-6856-3p, hsa-miR-6856-5p, hsa-miR-6857-3p, hsa-miR-6858-5p, hsa-miR-6859-3p, hsa-miR-6859-5p, hsa-miR-6860, hsa-miR-6864-3p, hsa-miR-6866-3p, hsa-miR-6866-5p, hsa-miR-6867-3p, hsa-miR-6868-3p, hsa-miR-6868-5p, hsa-miR-6870-5p,
hsa-miR-6872-3p, hsa-miR-6873-3p, hsa-miR-6873-5p, hsa-miR-6875-3p, hsa-miR-6875-5p, hsa-miR-6877-3p, hsa-miR-6877-5p, hsa-miR-6878-3p, hsa-miR-6878-5p, hsa-miR-6881-3p, hsa-miR-6882-5p, hsa-miR-6883-5p, hsa-miR-6884-5p, hsa-miR-6885-5p, hsa-miR-6887-3p, hsa-miR-6887-5p, hsa-miR-6888-3p, hsa-miR-6888-5p, hsa-miR-6890-3p, hsa-miR-6891-3p, hsa-miR-6891-5p, hsa-miR-6893-5p, hsa-miR-7-1-3p, hsa-miR-7-2-3p, hsa-miR-7-5p,
hsa-miR-708-5p, hsa-miR-7106-5p, hsa-miR-7107-5p, hsa-miR-7108-5p, hsa-miR-7109-5p, hsa-miR-7110-3p, hsa-miR-7110-5p, hsa-miR-7111-3p, hsa-miR-7111-5p, hsa-miR-7112-3p, hsa-miR-7113-3p, hsa-miR-7114-5p, hsa-miR-7150, hsa-miR-7151-3p, hsa-miR-7152-5p, hsa-miR-7153-3p, hsa-miR-7153-5p, hsa-miR-7155-3p, hsa-miR-7156-3p, hsa-miR-7156-5p, hsa-miR-7158-3p, hsa-miR-7159-5p, hsa-miR-7160-5p, hsa-miR-744-5p, hsa-miR-759,
hsa-miR-760, hsa-miR-764, hsa-miR-765, hsa-miR-766-3p, hsa-miR-769-3p, hsa-miR-769-5p, hsa-miR-770-5p, hsa-miR-7703, hsa-miR-7705, hsa-miR-7706, hsa-miR-7844-5p, hsa-miR-7845-5p, hsa-miR-7849-3p, hsa-miR-7851-3p, hsa-miR-7853-5p, hsa-miR-7974, hsa-miR-7977, hsa-miR-8052, hsa-miR-8054, hsa-miR-8055, hsa-miR-8056, hsa-miR-8058, hsa-miR-8059, hsa-miR-8062, hsa-miR-8063,
hsa-miR-8066, hsa-miR-8067, hsa-miR-8069, hsa-miR-8079, hsa-miR-8081, hsa-miR-8082, hsa-miR-8083, hsa-miR-8085, hsa-miR-8089, hsa-miR-8485, hsa-miR-873-5p, hsa-miR-875-5p, hsa-miR-877-3p, hsa-miR-877-5p, hsa-miR-885-5p, hsa-miR-887-5p, hsa-miR-888-3p, hsa-miR-890, hsa-miR-891a-3p, hsa-miR-891b, hsa-miR-9-3p, hsa-miR-9-5p, hsa-miR-924, hsa-miR-92a-2-5p, hsa-miR-92a-3p,
hsa-miR-92b-3p, hsa-miR-93-3p, hsa-miR-93-5p, hsa-miR-935, hsa-miR-936, hsa-miR-937-5p, hsa-miR-938, hsa-miR-939-3p, hsa-miR-939-5p, hsa-miR-940, hsa-miR-943, hsa-miR-944, hsa-miR-95-5p, hsa-miR-9500, hsa-miR-96-5p, hsa-miR-98-5p, hsa-miR-99a-5p, hsa-miR-99b-5p
